Set: il 6 signaling pathway
Species: Homo sapiens
Database: Harmonizome dataset Biocarta Pathways
Description: Interleukin-6 signaling is involved in a wide range of biological processes such as immune regulation, inflammation, hematopoiesis and oncogenesis. A signal transducer common to all family members, gp130 activates Jak-Stat and Raf/Mek/Erk signaling pathways. (Pathway Ontology, PW_0000516)
Link: http://cgap.nci.nih.gov/Pathways/BioCarta/h_il6Pathway
Set type: pathway
Association: protein-pathway associations from curated pathways
Measurement: association by literature curation

Genes (13):
CEBPB, GRB2, HRAS, IL6, IL6R, JAK1, JAK2, JAK3, LRPPRC, PTPN11, SHC1, SOS1, STAT3
